Organism: Homo sapiens
Source: Harmonizome dataset COMPARTMENTS Text-mining Protein Localization Evidence Scores
Set type: cellular component
Association: protein-cellular component associations from automated text-mining of biomedical literature
Measurement: association by text-mining

Genes (8):
IL12RB1, IL23A, IL23R, TYK2, JAK2, STAT1, CD4, STAT3

Gene list: interleukin-23 receptor complex
A protein complex that binds interleukin-23. The complex comprises two subunits, including the same beta subunit found in the interleukin-12 receptor. (Gene Ontology, GO_0072536)
